# premature menopause

Organism: Drosophila melanogaster
Source: Alliance of Genome Resources disease annotations
Evidence codes: IEA electronic annotation

An ovarian dysfunction that is the loss of normal ovarian function before age 40.

Associated genes (3):
- ldd (lipid droplet defective): marker via orthology, IEA based on Abca1 (Rno)
- PolG1 (DNA polymerase gamma subunit 1): implicated via orthology, IEA based on POLG (Hsa)
- Hmgcr (HMG Coenzyme A reductase): marker via orthology, IEA based on Hmgcr (Rno)

Identifier: DOID:10787
Synonyms: menopause praecox
Parent terms: is a ovarian dysfunction
